# division septum

Organism: Candida dubliniensis CD36
Source: Gene Ontology annotations
Aspect: cellular component
Evidence codes: IEA electronic annotation

A cell septum which forms as part of the division site and functions in the compartmentalization of a cell into two daughter cells at division. A division septum spans a cell and does not allow exchange of organelles or cytoplasm between compartments.

Genes annotated directly: located in, IEA (20):
PKC1, MKK2, RAS1, CD36_06270, FLC2, STE11, CDC24, CD36_03260, LRG1, CD36_32810, SRV2, XOG1, CD36_23140, ROM2, RHO1, GSC1, ENG1, MSS4, CKA1, CMD1

Identifier: GO:0000935
Synonyms: complete septum
Parent terms: is a cell septum; part of cell division site
Child terms with annotated genes: primary cell septum (2)
